CYCLOSPORINE
Homo sapiens, Probes & Drugs

Targets (61):
- ABCB1 (ATP binding cassette subfamily B member 1): biochemical pActivity 6.33; cellular pActivity 5.9
- ABCB11 (ATP binding cassette subfamily B member 11): biochemical pActivity 6.2; cellular pActivity 5.12
- ABCB1A: cellular pActivity 5.38
- ABCB1B: cellular pActivity 5.81
- ABCC1 (ATP binding cassette subfamily C member 1 (ABCC1 blood group)): biochemical pActivity 5.81; cellular pActivity 5.44
- ABCC2 (ATP binding cassette subfamily C member 2): biochemical pActivity 5.09; cellular pActivity 4.86
- ABCC3 (ATP binding cassette subfamily C member 3): biochemical pActivity 6.2; cellular pActivity 4.64
- ABCG2 (ATP binding cassette subfamily G member 2 (JR blood group)): inhibitor; biochemical pActivity 6.3; cellular pActivity 5.56
- ADRA1A (adrenoceptor alpha 1A): biochemical pActivity 5.55
- APEX1 (apurinic/apyrimidinic endodeoxyribonuclease 1): biochemical pActivity 5.05
- ATP2A1 (ATPase sarcoplasmic/endoplasmic reticulum Ca2+ transporting 1): biochemical pActivity 4.21
- BLM (BLM RecQ like helicase): biochemical pActivity 4.9
- CACNA1C (calcium voltage-gated channel subunit alpha1 C): cellular pActivity 5.7
- CAMLG (calcium modulating ligand): binding agent
- CYP2C19 (cytochrome P450 family 2 subfamily C member 19): biochemical pActivity 5.16
- CYP2C9 (cytochrome P450 family 2 subfamily C member 9): biochemical pActivity 4.41
- CYP3A4 (cytochrome P450 family 3 subfamily A member 4): biochemical pActivity 5.91
- CYP3A43 (cytochrome P450 family 3 subfamily A member 43): biochemical pActivity 5.91
- CYP3A5 (cytochrome P450 family 3 subfamily A member 5): biochemical pActivity 5.91
- CYP3A7 (cytochrome P450 family 3 subfamily A member 7): biochemical pActivity 5.91
- ERVW-4 (endogenous retrovirus group W member 4): cellular pActivity 6.34
- FKBP1A (FKBP prolyl isomerase 1A): biochemical pActivity 7.7
- FKBP1B (FKBP prolyl isomerase 1B): biochemical pActivity 8.22
- FKBP4 (FKBP prolyl isomerase 4): biochemical pActivity 7.8
- FPR1 (formyl peptide receptor 1): antagonist; biochemical pActivity 6.25
- FTL (ferritin light chain): biochemical pActivity 4.9
- GMNN (geminin DNA replication inhibitor): biochemical pActivity 5.1
- HTR2A (5-hydroxytryptamine receptor 2A): cellular pActivity 5.07
- IL2 (interleukin 2): biochemical pActivity 8.3
- KMT2A (lysine methyltransferase 2A): biochemical pActivity 5.6
- LMNA (lamin A/C): biochemical pActivity 5.15
- MAPT (microtubule associated protein tau): biochemical pActivity 5.05
- MEN1 (menin 1): biochemical pActivity 5.6
- MTOR (mechanistic target of rapamycin kinase): cellular pActivity 5.16
- NFO: biochemical pActivity 5.0
- NPSR1 (neuropeptide S receptor 1): biochemical pActivity 6.0
- NR1H4 (nuclear receptor subfamily 1 group H member 4): biochemical pActivity 5.17
- NR1I3 (nuclear receptor subfamily 1 group I member 3): biochemical pActivity 5.92
- PIK3CG (phosphatidylinositol-4,5-bisphosphate 3-kinase catalytic subunit gamma): cellular pActivity 6.24
- PMP22 (peripheral myelin protein 22): biochemical pActivity 5.42
- POLB (DNA polymerase beta): biochemical pActivity 4.9
- PPARA (peroxisome proliferator activated receptor alpha): biochemical pActivity 4.96
- PPIA (peptidylprolyl isomerase A): binding agent, inhibitor, modulator; biochemical pActivity 8.03; cellular pActivity 8.35; drug target
- PPIB (peptidylprolyl isomerase B): biochemical pActivity 8.04
- PPID (peptidylprolyl isomerase D): inhibitor; biochemical pActivity 8.0
- PPIF (peptidylprolyl isomerase F): binding agent; biochemical pActivity 7.78; cellular pActivity 6.33
- PPP3CA (protein phosphatase 3 catalytic subunit alpha): inhibitor; biochemical pActivity 7.57
- PPP3R1 (protein phosphatase 3 regulatory subunit B, alpha): biochemical pActivity 4.47
- PPP3R2 (protein phosphatase 3 regulatory subunit B, beta): inhibitor
- PTPN11 (protein tyrosine phosphatase non-receptor type 11): biochemical pActivity 5.85
- RARB (retinoic acid receptor beta): cellular pActivity 5.22
- REP: biochemical pActivity 5.24
- SLC10A1 (solute carrier family 10 member 1): inhibitor; biochemical pActivity 5.56; cellular pActivity 6.2
- SLC10A2 (solute carrier family 10 member 2): cellular pActivity 4.62
- SLCO1B1 (solute carrier organic anion transporter family member 1B1): inhibitor; biochemical pActivity 7.29; cellular pActivity 6.1
- SLCO1B3 (solute carrier organic anion transporter family member 1B3): inhibitor; biochemical pActivity 6.1; cellular pActivity 5.92
- SLCO2B1 (solute carrier organic anion transporter family member 2B1): cellular pActivity 4.44
- TACR1 (tachykinin receptor 1): biochemical pActivity 6.0
- TACR2 (tachykinin receptor 2): biochemical pActivity 4.94; cellular pActivity 5.62
- UGT1A1 (UDP glucuronosyltransferase family 1 member A1): biochemical pActivity 4.32
- UGT1A4 (UDP glucuronosyltransferase family 1 member A4): biochemical pActivity 4.64
